Transcription factor: ZNF891 (zinc finger protein 891)
Species: Homo sapiens
Database: ChEA3 tissue library, cervix
Content: genes co-expressed with the factor in samples of this tissue

Co-expressed genes (299):
SUZ12P1, RP11-252A24.2, CROCCP3, VDAC1P8, RYR3, PIGL, DNASE1, LRRC37A3, ZNF557, ZNF765, ARIH1, STXBP4, MAPKAPK5, GAN, ZNF283, PGM5P2, XKR4, IYD, ZNF493, RDH16, KAT7, AC002429.5, YIPF4, PLCE1, FBXO24,
VSIG10, ACTG1P10, RP3-449O17.1, ZBTB20, OR7E126P, CCDC200, PEX5L, CHST12, TRMT44, EYS, ZNF519, ATCAY, ELAPOR1, TRIM56, GARNL3, POM121L9P, RGS9, INPP5B, COL19A1, CYP3A5, ZNF546, LRRC37B, PIAS2, GFAP, CA5B,
ANK3, SLC28A2, TTC39A, FILIP1, SLC2A4, ZBTB25, SLC35A3, ZNF26, MDM2, PER2, LRRC74B, SRGAP2, SYNE3, GANC, PRRT3, CDH9, RP11-111M22.2, SLC25A16, SIRT5, ZNF780B, ZNF320, FAM184B, NOL4L, ZNF506, GATAD1,
RAD52, TVP23C, SCLY, ADCYAP1R1, ACOT11, KCNMB1, RP3-370M22.8, ZNF286B, TEX9, TOGARAM2, PDE11A, ODAD1, HELB, CCDC171, HEATR3, HAPSTR1, FAM117A, DMAC2L, VPS53, ZNF791, RP11-1415C14.4, OR2A25, SLC47A1, FAM86EP, ADH6,
IGF1, SRGAP1, PRSS3P3, HAUS5, LINC00680, SLC71A3P, ZNF814, OR7E25P, DCP1A, DFFB, RP11-10O17.1, MSX1, RPSAP35, CTD-3105H18.18, ZNF200, POLR1HASP, PCSK7, KHDRBS2, NEDD9, EMP2, OR5B10P, RP11-646I6.3, SLC35E3, ALG14, IBA57,
GRIN2A, NAALADL2, ZBTB45P1, RBMY2BP, ZNF383, ERCC4, RP11-226E21.4, DRC8, RSPH10B, SERPINA15P, ZBTB8A, RBFOX1, FAM166AP2, IFT38, EFCAB11, MYH7B, IGLV3-24, B3GNT7, SHE, ACVR2B, TANGO6, CTD-2311M21.2, ZNF19, ABCD4, SCRG1,
AGO3, RASA4B, ZNF483, FSD2, RP11-10F11.2, RPL21P109, ABRAXAS1, PCSK6, SULT1A1, RP11-680E19.1, MCF2L2, ADCY2, METTL16, RPS6KA5, INTS6, SFI1, ZNF774, DNAAF19, MMACHC, GTF2IP7, CASP8AP2, STARD9, PARP15, HNRNPA1P54, OR8B8,
PXMP4, RP11-142C4.5, CEP43, DPPA3P3, KCNB1, AC129778.2, RP11-212D3.2, RPAIN, ZNF605, CFAP92, TCEANC2, TLCD2, TMPRSS11BNL, METTL21A, BMS1P22, RP11-502F1.2, RP4-710L4.2, COG8, LRIG2, HYKK, AC005281.1, MED28P8, ACVR2A, GUSBP2, EXOSC6,
CDH12, PRSS3P2, OR5G3, TRIM41, BCLAF3, BMS1P1, ST3GAL2, DUXAP9, ZNF154, IFT122, SBF2, PARGP1, RP11-507J18.1, ICA1L, SPATA19, CTC-352P4.1, OR5BC1P, RP11-815I9.3, TULP4, OR1D3P, TRGVA, OR5H7P, DNAL1, PGBD4, OR10Q2P,
OR14K1, AF213884.1, SPDYE5, FAR2P1, DLEU1, KLRD1, SLX4, WHAMMP3, CTC-312O10.2, LSP1P3, OR5AC4P, OR5AK2, RP11-748L13.7, SIGLEC20P, TRAV28, USP9YP14, ZNF778, SSTR2, OR2AT1P, CPT2, PLXDC1, GDPGP1, OR5AN2P, HYCC2, HIF3A,
TRMT9B, IGLC6, ZNF280D, ZBTB32, ZNRF2P2, ATXN3, GON4L, HMBOX1, ZNF268, SPDYE1, ANO5, TRIM72, TIMM23B, CACNA1A, OR5BB1P, ZNF382, PAPLN, NFATC3, GTF2IRD2B, CICP27, PTEN, ZNF652, NKAP, CEP41, HOMER2,
TPTEP1, NANOG, TRAV8-5, RNFT2, HSD17B2, CSPG4P12, HTR1A, ADAMTS18, ZNF397, IRF5P1, IGFL4, PPARA, FAM27E3, ZNF333, MEIOC, SLCO1A2, IGKV1-35, ZNF839, GPALPP1, CTC-527H23.1, IL12RB1, ALDH6A1, AACS, NOL9
